Organism: Homo sapiens
Source: Enrichr library Cancer Cell Line Encyclopedia
Set type: genes highly expressed in a cancer cell line relative to other lines
Resource: https://portals.broadinstitute.org/ccle/home

Genes (148):
MUC20, PSCA, DSG3, POU2F3, COMP, CLIC5, GRHL3, OVOL1, EPHX3, TRAF4, IVL, LOC100652770, SLC46A2, SRGAP3, UGT1A8, ARHGEF37, B3GALT5-AS1, ZBTB7C, DHRS2, SERPINB13, SCGB1A1, PPM1L, GTPBP2, CYSRT1, PPCDC,
STS, POU2AF2, FABP4, HS3ST6, REN, COL4A4, PGCKA1, KL, POFUT1, CMYA5, HS6ST3, SYT8, UPK1B, CSF2RA, SPRR1A, B4GALT4, PLAGL2, ALPG, SNX31, UPK3A, ELF5, JMJD7, ARHGAP23, MMP28, PPBP,
SPRR3, VGLL1, FOXE1, TNNI2, TPRN, IL20RA, UPK1A, CDKN2B, PADI3, FLJ20444, CYP4F12, GDPD3, CDH26, PIGR, VSIG2, LOC100128750, DOCK8-AS1, TSPYL3, NRG4, NCCRP1, UPK2, IRAK2, CHP2, LUZP2, SH3GL2,
C15orf62, GLRA1, BCL2L10, ZNF750, IGSF5, BPIFB1, EDARADD, CPZ, KRT4, TRIM31, XK, IL36RN, KLF3-AS1, USH1G, SNTA1, FER1L4, ZNF662, LRATD1, BMP3, SLC12A6, TUBBP5, MUC4, SPTSSB, CYP1A2, PLA2R1,
FAABTP, LOC100652874, POU2AF3, RHCG, TNNT3, VPS9D1, SORCS2, IL1RN, GJB6, KLHDC7B, CLIC6, CYP1A1, FAM120AOS, PSAPL1, ADGRF1, CEACAM7, IL36G, GKN1, ALPP, LY6D, KCNH5, GCOM1, ENTPD3, KRT20, B3GALT5,
SCNN1B, ABO, LOC100131691, CYP4B1, FBLN1, SGPP1, RHOV, PDPK1, H19, CLCA4, NMB, KRT13, STEAP4, NWD2, C6orf132, CLDN8, RNF39, LOC100506914, HPGD, THBD, FGD3, ZNF319, WNT11

Gene list: KMBC2 URINARY TRACT
